Escherichia coli IAI39: curated Gene Ontology annotations
Source: UniProt-GOA
Evidence codes: ISS sequence or structural similarity

glycerol metabolic process (biological process, GO:0006071)
- glpK (Glycerol kinase): involved in, ISS

glycerol kinase activity (molecular function, GO:0004370)
- glpK: enables, ISS

magnesium ion binding (molecular function, GO:0000287)
- cof (HMP-PP phosphatase): enables, ISS

phosphatase activity (molecular function, GO:0016791)
- cof: enables, ISS

protein homodimerization activity (molecular function, GO:0042803)
- hemF (Oxygen-dependent coproporphyrinogen-III oxidase): enables, ISS
